Organism: Drosophila melanogaster
Source: FlyEnrichr library GO Biological Process 2018
Set type: genes annotated to a Gene Ontology biological process

Genes (14):
- Atf-2 (Activating transcription factor-2)
- bbg (big bang)
- Cad99C (Cadherin 99C)
- ci (cubitus interruptus)
- Duox (Dual oxidase)
- Galphaq (G protein alpha subunit q)
- hh (hedgehog)
- lic (licorne)
- Mekk1 (Mekk1)
- Mkp3 (Mitogen-activated protein kinase phosphatase 3)
- norpA (no receptor potential A)
- p38a (p38a MAP kinase)
- smo (smoothened)
- Tollo (tollo)

Gene set: mucosal immune response (GO:0002385)
